Organism: Homo sapiens
Source: singleCellBase
Tissue: Cerebrospinal fluid

Markers, PMID 31937773 (2):
- S100A8 (S100 calcium binding protein A8)
- S100A9 (S100 calcium binding protein A9)

Cell type: Granulocytes, Cerebrospinal fluid
Papers: Integrated single cell analysis of blood and cerebrospinal fluid leukocytes in multiple sclerosis
